Organism: Homo sapiens
Source: Harmonizome dataset Pathway Commons Protein-Protein Interactions
Set type: interacting protein
Association: protein-protein associations from low-throughput or high-throughput protein-protein interaction data
Measurement: association by data aggregation

Genes (50):
- ARHGEF2 (Rho/Rac guanine nucleotide exchange factor 2)
- BAG5 (BAG cochaperone 5)
- CCDC88A (coiled-coil and HOOK domain protein 88A)
- CDC37 (cell division cycle 37, HSP90 cochaperone)
- CDC42 (cell division cycle 42)
- CDH5 (cadherin 5)
- CYFIP1 (cytoplasmic FMR1 interacting protein 1)
- CYFIP2 (cytoplasmic FMR1 interacting protein 2)
- DCAF7 (DDB1 and CUL4 associated factor 7)
- DNAJA1 (DnaJ heat shock protein family (Hsp40) member A1)
- DNAJA2 (DnaJ heat shock protein family (Hsp40) member A2)
- DNAJB1 (DnaJ heat shock protein family (Hsp40) member B1)
- DOCK7 (dedicator of cytokinesis 7)
- HSP90AA1 (heat shock protein 90 alpha family class A member 1)
- HSPA4 (heat shock protein family A (Hsp70) member 4)
- KBTBD7 (kelch repeat and BTB domain containing 7)
- KIF23 (kinesin family member 23)
- LLGL1 (LLGL scribble cell polarity complex component 1)
- LLGL2 (LLGL scribble cell polarity complex component 2)
- MARK1 (microtubule affinity regulating kinase 1)
- MARK2 (microtubule affinity regulating kinase 2)
- MARK3 (microtubule affinity regulating kinase 3)
- MARK4 (microtubule affinity regulating kinase 4)
- MYO10 (myosin X)
- NIPSNAP1 (nipsnap homolog 1)
- NIPSNAP2 (nipsnap homolog 2)
- NUDC (nuclear distribution C, dynein complex regulator)
- PARD3 (par-3 family cell polarity regulator)
- PARD6A (par-6 family cell polarity regulator alpha)
- PARD6B (par-6 family cell polarity regulator beta)
- PNMA1 (PNMA family member 1)
- PNMA2 (PNMA family member 2)
- PNMA3 (PNMA family member 3)
- PNMA8A (PNMA family member 8A)
- PRKCI (protein kinase C iota)
- PRKCZ (protein kinase C zeta)
- RAC1 (Rac family small GTPase 1)
- RAD18 (RAD18 E3 ubiquitin protein ligase)
- RAPGEF2 (Rap guanine nucleotide exchange factor 2)
- RASSF8 (Ras association domain family member 8)
- SQSTM1 (sequestosome 1)
- STUB1 (STIP1 homology and U-box containing protein 1)
- SUGT1 (SGT1 assembly cochaperone of MIS12 kinetochore complex)
- TIMM13 (translocase of inner mitochondrial membrane 13)
- TUBG1 (tubulin gamma 1)
- UBC (ubiquitin C)
- WDR83 (WD repeat domain 83)
- YWHAE (tyrosine 3-monooxygenase/tryptophan 5-monooxygenase activation protein epsilon)
- YWHAH (tyrosine 3-monooxygenase/tryptophan 5-monooxygenase activation protein eta)
- YWHAZ (tyrosine 3-monooxygenase/tryptophan 5-monooxygenase activation protein zeta)

Set: PARD6G
par-6 family cell polarity regulator gamma.  (NCBI Entrez Gene Database, 84552)
Link: http://www.ncbi.nlm.nih.gov/gene/84552
